GO term: negative regulation of white fat cell differentiation
Species: Rattus norvegicus
Database: Gene Ontology annotations
Description: Any process that stops, prevents or reduces the frequency, rate or extent of white fat cell differentiation.
Identifier: GO:0160275
Parent terms: is a negative regulation of fat cell differentiation
Regulates: negatively regulates white fat cell differentiation
Aspect: biological process
Evidence codes: ISO sequence orthology

Genes annotated directly (2):
- Ehmt1 (euchromatic histone lysine methyltransferase 1): involved in, ISO
- Prdm16 (PR/SET domain 16): involved in, ISO
